# negative regulation of cell development

Organism: Homo sapiens
Source: Harmonizome dataset GO Biological Process Annotations 2025
Set type: biological process
Association: gene-biological process associations from curated gene annotations
Measurement: association by literature curation

Any process that decreases the rate, frequency or extent of the progression of the cell over time, from its formation to the mature structure. Cell development does not include the steps involved in committing a cell to a specific fate. (Gene Ontology, GO_0010721)

Genes (23):
- IGF1 (insulin like growth factor 1)
- GSK3A (glycogen synthase kinase 3 alpha)
- DYNLT1 (dynein light chain Tctex-type 1)
- APPL2 (adaptor protein, phosphotyrosine interacting with PH domain and leucine zipper 2)
- RFLNB (refilin B)
- PAX6 (paired box 6)
- REST (RE1 silencing transcription factor)
- IL6 (interleukin 6)
- SORL1 (sortilin related receptor 1)
- CCL11 (C-C motif chemokine ligand 11)
- WNT7A (Wnt family member 7A)
- TNF (tumor necrosis factor)
- CAV3 (caveolin 3)
- IL1B (interleukin 1 beta)
- IL17D (interleukin 17D)
- PCM1 (pericentriolar material 1)
- HOOK3 (hook microtubule tethering protein 3)
- B2M (beta-2-microglobulin)
- GSK3B (glycogen synthase kinase 3 beta)
- PTHLH (parathyroid hormone like hormone)
- WNT3A (Wnt family member 3A)
- NOTCH1 (notch receptor 1)
- RFLNA (refilin A)

Link: http://amigo.geneontology.org/amigo/term/GO:0010721
